Organism: Homo sapiens
Source: ChEA3 tissue library, innate immunity
Content: genes co-expressed with the factor in samples of this tissue

Co-expressed genes (300):
PDE4C, ZNF383, ZNF829, PLPP2, FAM221A, RP11-583F2.1, NOS1, ZNF891, C4orf36, RP11-307A17.2, GABPB2, NANOG, MCF2L2, FAM228B, PKD1L2, TCF23, CA5A, ZNF26, HSD17B2, CATSPERG, TRIM72, XPNPEP3, TYRO3, KLRD1, EFCAB11,
CYP1A2, MTO1, OPRD1, FBXL18, NPFFR1, ZNF426, MANSC1, ZNF665, ADGRD2, TSPAN10, TRIM73, RP11-111M22.2, RASEF, TFAP4, SPINK9, SCLY, SLC27A5, ZNF8, CYP3A5, KIR3DX1, GCNT3, SLC25A16, C15orf40, SLC35E3, GTF2IRD2,
SEC14L6, MMS22L, RPS6KA5, CDKL5, WFDC1, CYB5R5, ZNF490, SCRG1, ALG14, KIF6, PGBD4, MGAT4C, ZNF556, SPIRE2, MPV17L, C2CD3, XRCC2, NEK5, ZNF70, PPP1R13L, GYG2P1, ZBTB8B, GPLD1, AP4S1, RAD51D,
HYKK, TSSC2, CRX, WTIP, AC073333.1, ZNF716, ADGRF1, GPALPP1, LCLAT1, ZNF793, PCDHB1, USHBP1, SACK1F, CFAP92, ZBTB8A, PGM5P2, C2orf81, TOGARAM2, RAD54L2, AC008132.13, ZNF440, MRPS17P1, PROSER3, YAF2, C6orf132,
ZNF493, HINFP, CHAF1B, ZNF774, WDR31, SLC16A4, SAG, CFAP221, SFXN2, MYH7B, TAF8, MPLKIP, TMEM116, SLC1A6, RP11-586D19.1, HERC2P8, ANKS4B, SLC35D4, ADAMTSL3, LRRC74B, MYLK3, DENND2C, CHST6, KIAA1328, ZNF431,
ZNF321P, ZNF121, AL023875.1, AC004813.1, CFAP69, KIAA2012, CTC-281F24.3, CA5B, GALR1, ZNF527, IZUMO2, AC073065.3, ZNF562, GSTO2, KCNG4, SPATA6L, SLC36A2, EYS, HERC2P5, METTL8, ZNF788P, MOGAT3, EFCAB12, RP11-124L9.2, ZNF835,
INMT, ZNF765, CCDC122, EFCAB3, TMEM212, OR7D2, ZNF442, AARD, GRM6, DEPDC4, CFAP97D1, CTD-2521M24.4, ZNF37A, DNAH2, ONECUT3, RPAP2, ATP1A4, PLIN5, KCNJ6, KLB, PDE11A, CYP4F8, ZNF674, LRRC57, PCDHGA8,
GUSBP3, RP5-1000K24.2, ASB3, FUT2, GTF2IP7, MARVELD2, AFG2A, GDPGP1, ELAPOR1, GNRHR2, CNKSR3, CFAP54, MYO3B, PEX26, SLC28A2, DAND5, TMEM78, ZNF585B, STAG3L3, TMEM213, AC017081.1, AC017081.3, ABCC9, ATP10B, LRRC2,
MEIOC, RNFT2, ASPA, CTD-2554C21.2, CCNB3P1, TRPM6, LCTL, RP11-44D5.1, HNRNPA1P54, RASSF6, HSD17B13, ZNF587, DNAJC22, GSDMB, EML6, RP11-231P20.2, ASB18, POTEI, MYCBPAP, NOPCHAP1, ZNF843, PCDH11Y, C4BPB, WDPCP, RP5-1198O20.5,
FRK, ADAM32, STMND1, CFAP74, MORN3, MYO15A, FUT1, H2BC26, CCDC125, CFAP107, TRIM41, RP11-10O17.1, PLA2R1, RP11-153I24.5, RP5-994D16.11, YWHAQP5, RP11-270M14.1, RP11-15G8.1, RHD, IRAK1BP1, ZNF483, HTN1, TRAPPC2, LYPD5, LMOD3,
TMPRSS4, ZNF506, SERTAD4BP, ZNF169, OLA1P3, FGF13, AFMID, CCDC169, GLIPR1L2, DLEU1, SYT12, C8orf34, ERCC4, AC008686.1, DMAC2L, SLC9A4, YIPF4, SPP2, PTPN3, WDR93, PUS7L, MIPOL1, METTL21A, ZNF486, KLK2,
ZIK1P1, PROM2, SULT1B1, CEACAM22P, KCNJ14, IYD, MTRFR, PDE6A, LYRM7, NOL9, WDR90, NEDD4, UBE2Q2P1, ZC3H8, KCNA7, ORC4, PDZD7, AC156455.2, CYP4F3, ZC3H11D, NUGGC, ZNF544, ORC6, PTGES3L, AKR1B15

Transcription factor: ZNF850 (zinc finger protein 850)
